Organism: Saccharomyces cerevisiae S288C
Source: Saccharomyces Genome Database phenotype annotations

Genes whose perturbation gives this phenotype (1):
- SIW14 (putative tyrosine protein phosphatase SIW14): null, classical genetics, levels of 1,5PP-IP4 (IP8) increased by an average of 1.6 fold relative to wt PMID:26828065

Phenotype: chemical compound accumulation: increased (1,5-bis(diphospho)-1D-myo-inositol 2,3,4,6-tetrakisphosphate)
Parent terms: is a chemical compound accumulation: increased
